Organism: Mus musculus
Source: Gene Ontology annotations
Aspect: cellular component
Evidence codes: IDA direct assay; ISO sequence orthology

Genes annotated directly (2):
- Ush1c (USH1 protein network component harmonin): located in, IDA (part of cochlear inner hair cell; part of cochlea) PMID:31448880
- Myo7a (myosin VIIA): located in, ISO

GO term: upper tip-link density
An electron-dense plaque at the upper end of a stereocilia tip link that provides the anchor in the stereocilia membrane on the side of the stereocilium where the tip link ends.
Identifier: GO:1990435
Synonyms: UTLD
Parent terms: is a stereocilia tip-link density
